X-linked myopathy with excessive autophagy
Rattus norvegicus, Alliance of Genome Resources disease annotations

A myopathy that is characterized by childhood onset of progressive muscle weakness and atrophy primarily affecting the proximal muscles in males between 5 and 10 years old, has material basis in mutation in the VMA21 gene on chromosome Xq28.

Identifier: DOID:0050760
Synonyms: MEAX; XMEA
Parent terms: is a X-linked recessive disease; is a myopathy
Evidence codes: IEA electronic annotation

Associated genes (1):
- Vma21 (vacuolar ATPase assembly factor VMA21): implicated via orthology, IEA based on VMA21 (Hsa), VMA21 (Sce)
